Organism: Rattus norvegicus
Source: Reactome, Enrichment Map gene sets
Note: members projected from human orthologs

Genes (19):
Anapc1 Anapc10 Anapc15 Anapc16 Anapc2 Anapc4 Anapc5 Anapc7 Ccnb1 Cdc16 Cdc23 Cdc26 Cdc27 Cdk1 Plk1 Ube2c Ube2d1 Ube2e1 Ube2s

Pathway: Phosphorylation of the APC C
Identifier: 10184731
